Brain stem
Mus musculus (genes given as human orthologs), Harmonizome dataset Allen Brain Atlas Adult Mouse Brain Tissue Gene Expression Profiles

The part of the brain composed of the mesencephalon, pons, and medulla oblongata and connecting the spinal cord with the forebrain and cerebrum. (BRENDA Tissue and Enzyme Source Ontology, BTO_0000146)

Set type: tissue
Association: gene-tissue associations by differential expression of gene across tissues
Measurement: gene expression by in situ hybridization

Low expression (70):
- SLC12A1 (solute carrier family 12 member 1)
- GOLGA4 (golgin A4)
- PRR15L (proline rich 15 like)
- RCCD1 (RCC1 domain containing 1)
- CYTIP (cytohesin 1 interacting protein)
- SLC22A1 (solute carrier family 22 member 1)
- IL22RA1 (interleukin 22 receptor subunit alpha 1)
- SLC13A1 (solute carrier family 13 member 1)
- ZNF394 (zinc finger protein 394)
- SLC2A9 (solute carrier family 2 member 9)
- DPP4 (dipeptidyl peptidase 4)
- FIGLA (folliculogenesis specific bHLH transcription factor)
- CCND2 (cyclin D2)
- FFAR2 (free fatty acid receptor 2)
- GPRC5A (G protein-coupled receptor class C group 5 member A)
- TNFRSF8 (TNF receptor superfamily member 8)
- SLC26A1 (solute carrier family 26 member 1)
- BAIAP2L2 (BAR/IMD domain containing adaptor protein 2 like 2)
- RHBG (Rh family B glycoprotein)
- ENTPD8 (ectonucleoside triphosphate diphosphohydrolase 8)
- GNRH1 (gonadotropin releasing hormone 1)
- SRPX (sushi repeat containing protein X-linked)
- MIS18BP1 (MIS18 binding protein 1)
- SLC17A4 (solute carrier family 17 member 4)
- MED9 (mediator complex subunit 9)
- YPEL1 (yippee like 1)
- ZNF595 (zinc finger protein 595)
- PEX11G (peroxisomal biogenesis factor 11 gamma)
- LIPT1 (lipoyltransferase 1)
- CLEC4A (C-type lectin domain family 4 member A)
- SLCO1A2 (solute carrier organic anion transporter family member 1A2)
- MOB3A (MOB kinase activator 3A)
- MED22 (mediator complex subunit 22)
- PLIN1 (perilipin 1)
- NAPEPLD (N-acyl phosphatidylethanolamine phospholipase D)
- NCAPG2 (non-SMC condensin II complex subunit G2)
- SLC10A2 (solute carrier family 10 member 2)
- SLC39A11 (solute carrier family 39 member 11)
- TAS1R2 (taste 1 receptor member 2)
- FLT3LG (fms related receptor tyrosine kinase 3 ligand)
- MMP21 (matrix metallopeptidase 21)
- CIAO2A (cytosolic iron-sulfur assembly component 2A)
- GPR55 (G protein-coupled receptor 55)
- CHMP6 (charged multivesicular body protein 6)
- R3HDML (R3H domain containing like)
- SLC25A43 (solute carrier family 25 member 43)
- CDH16 (cadherin 16)
- NCAPG (non-SMC condensin I complex subunit G)
- CHST9 (carbohydrate sulfotransferase 9)
- EFNA4 (ephrin A4)
- YDJC (YdjC chitooligosaccharide deacetylase homolog)
- CLCA4 (chloride channel accessory 4)
- FOXA3 (forkhead box A3)
- IL2RG (interleukin 2 receptor subunit gamma)
- BHLHE23 (basic helix-loop-helix family member e23)
- CFI (complement factor I)
- LAPTM5 (lysosomal protein transmembrane 5)
- SLC35A4 (solute carrier family 35 member A4)
- MAP3K10 (mitogen-activated protein kinase kinase kinase 10)
- SPINDOC (spindlin interactor and repressor of chromatin binding)
- EGLN3 (egl-9 family hypoxia inducible factor 3)
- RAD51C (RAD51 paralog C)
- OPN1LW (opsin 1, long wave sensitive)
- GP9 (glycoprotein IX platelet)
- CASP6 (caspase 6)
- C1orf56 (chromosome 1 open reading frame 56)
- ALAS2 (5'-aminolevulinate synthase 2)
- KISS1R (KISS1 receptor)
- TAS2R10 (taste 2 receptor member 10)
- SLC22A14 (solute carrier family 22 member 14)
